# spastic ataxia 4

Organism: Homo sapiens
Source: Rat Genome Database disease ontology annotations
Evidence codes: IAGP association of genotype and phenotype

A spastic ataxia that is characterized by cerebellar ataxia, spasticity, dysarthria and optic atrophy, has material basis in homozygous mutation in the MTPAP gene on chromosome 10p11.

Genes annotated directly (1):
- MTPAP (mitochondrial poly(A) polymerase): IAGP from ClinVar; IAGP from OMIM; IAGP from ClinVar PMID:20970105; 2 more

Identifier: DOID:0050943
Synonyms: MTPAP-RELATED CONDITION; spastic ataxia 4, autosomal recessive; SPAX4
Parent terms: is a autosomal recessive disease; is a spastic ataxia
